Gene group: Complement component GPCRs
Species: Homo sapiens
Database: HGNC gene groups
Identifier: HGNC group 196
Parent terms: subgroup of G protein-coupled receptors, Class A rhodopsin-like

Members (3):
- C5AR1 (complement C5a receptor 1)
- C3AR1 (complement C3a receptor 1)
- C5AR2 (complement C5a receptor 2)
